ICAM2 (Homo sapiens): relations recorded in curated interaction databases

ICAM2 interacts with ACVR1B (BioGRID) [PMID 33961781]; ARL6IP5 (IntAct/BioGRID) [PMID 26186194, 28514442, 33961781]; ATP13A2 (IntAct/BioGRID) [PMID 22645275]; ATP1A3 (BioGRID) [PMID 33961781]; ATP2C1 (BioGRID) [PMID 33961781]; BSCL2 (BioGRID) [PMID 26186194]; C1QL1 (IntAct/BioGRID) [PMID 26186194, 28514442, 33961781]; CD209 (HPRD) [PMID 11017109]; CD44 (HPRD) [PMID 9472040]; CMTM8 (BioGRID) [PMID 33961781]; CNNM2 (BioGRID) [PMID 33961781]; CNNM4 (BioGRID) [PMID 33961781]; CTPS2 (BioGRID) [PMID 33961781]; CYP2S1 (BioGRID) [PMID 33961781]; DAD1 (BioGRID) [PMID 33961781]; DAGLB (BioGRID) [PMID 26186194]; EZR (BioGRID/HPRD) [PMID 9705328]; F2RL1 (IntAct/BioGRID) [PMID 28298427]; FUT8 (BioGRID) [PMID 33961781]; HBD (BioGRID) [PMID 26186194]; HFE (BioGRID) [PMID 33961781]; IPO13 (BioGRID) [PMID 33961781]; ITFG1 (BioGRID) [PMID 33961781]; ITGAM (HPRD) [PMID 10352278]; ITGB2 (HPRD) [PMID 9786897].
ICAM2 interacts with ITM2B (BioGRID) [PMID 33961781]; LGALS1 (IntAct/BioGRID) [PMID 26186194, 28514442]; LMAN2L (BioGRID) [PMID 33961781]; LRFN1 (BioGRID) [PMID 26186194, 33961781]; LRRC8E (BioGRID) [PMID 33961781]; MAD2L2 (IntAct/BioGRID) [PMID 26186194, 28514442, 33961781]; MFSD3 (BioGRID) [PMID 33961781]; MSN (BioGRID/HPRD) [PMID 9472040]; NRP1 (IntAct/BioGRID) [PMID 26186194, 28514442]; PCDH1 (BioGRID) [PMID 33961781]; RAB18 (BioGRID) [PMID 26186194, 33961781]; RAB29 (BioGRID) [PMID 33961781]; RAB38 (BioGRID) [PMID 33961781]; RAB3B (BioGRID) [PMID 33961781]; RDX (BioGRID/HPRD) [PMID 9472040, 11375520]; RPN1 (BioGRID) [PMID 33961781]; RSU1 (BioGRID) [PMID 33961781]; RTN2 (IntAct/BioGRID) [PMID 26186194, 28514442, 33961781]; RUSF1 (BioGRID) [PMID 33961781]; SACM1L (BioGRID) [PMID 33961781]; SLC20A1 (BioGRID) [PMID 33961781]; SLC25A19 (BioGRID) [PMID 33961781]; SLC35E2A (BioGRID) [PMID 33961781]; SLC35E2B (BioGRID) [PMID 33961781]; SPN (HPRD) [PMID 9472040].
ICAM2 interacts with TEX264 (BioGRID) [PMID 33961781]; TGFBR1 (BioGRID) [PMID 33961781]; TM9SF1 (BioGRID) [PMID 33961781]; TM9SF3 (BioGRID) [PMID 33961781]; TM9SF4 (BioGRID) [PMID 33961781]; TNFSF9 (BioGRID) [PMID 26186194, 33961781]; TUBA1A (BioGRID) [PMID 33961781]; TUBB8 (BioGRID) [PMID 33961781]; UBE3C (BioGRID) [PMID 33961781]; YIF1B (IntAct/BioGRID) [PMID 26186194, 28514442, 33961781].